Organism: Homo sapiens
Source: Harmonizome dataset DisGeNET Gene-Disease Associations
Set type: disease
Association: gene-disease associations curated from genetic association studies
Measurement: genetic association by data aggregation from genome-wide association and other genetic association studies

Genes (8):
AKT1, ESR1, HRAS, PIK3CA, PIK3CB, PIK3CD, PIK3CG, SMUG1

Gene list: Adenomyoepithelioma
Link: https://www.disgenet.org/browser/0/1/0/C1266146
